nucleotide-excision repair DNA incision 5'-to lesion
Homo sapiens, miEAA, miRPathDB GO Biological process mature

microRNAs (6):
hsa-miR-130a-3p, hsa-miR-615-3p, hsa-miR-193b-3p, hsa-miR-4295, hsa-miR-130b-3p, hsa-miR-301b-3p
